Organism: Homo sapiens
Source: DSigDB
Evidence: approved drug, PubChem bioassay activity

Targets (9):
- PPARG (peroxisome proliferator activated receptor gamma): Ratio Potency (uM) 38.8952 uM
- RGS4 (regulator of G protein signaling 4)
- CHRM1 (cholinergic receptor muscarinic 1)
- CHRM3 (cholinergic receptor muscarinic 3)
- ABCB1 (ATP binding cassette subfamily B member 1)
- CHRM2 (cholinergic receptor muscarinic 2)
- CHRM4 (cholinergic receptor muscarinic 4)
- NFE2L2 (NFE2 like bZIP transcription factor 2): Potency 4.6109 uM; Potency 5.1735 uM
- CHRM5 (cholinergic receptor muscarinic 5)

Compound: PROPANTHELINE BROMIDE
